Relations of Homo sapiens TRAF4 in curated interaction databases, through Pathway Commons

TRAF4 interacts with ABI3 (IntAct/BioGRID) [PMID 32296183]; ACTMAP (IntAct/BioGRID) [PMID 32296183]; ACTN1 (BIND) [PMID 12023963]; AKT1 (BioGRID) [PMID 24993240, 33152664, 36077559]; ALKBH4 (IntAct/BioGRID) [PMID 25416956, 31515488]; APEX1 (BioGRID) [PMID 28986522]; AR (BioGRID) [PMID 32814769]; ARHGEF39 (IntAct/BioGRID) [PMID 32203420]; ARNT2 (IntAct/BioGRID) [PMID 24722188, 28514442, 33961781]; ATOSB (IntAct/BioGRID) [PMID 21516116, 29892012, 32296183]; ATOX1 (BioGRID) [PMID 31553645]; BACH2 (IntAct/BioGRID) [PMID 32296183]; BAHD1 (IntAct/BioGRID) [PMID 25416956, 32296183]; BANP (IntAct/BioGRID) [PMID 25416956, 26871637, 32296183]; BCKDK (BIND/HPRD) [PMID 12023963]; BCL6B (IntAct/BioGRID) [PMID 25416956]; BEGAIN (IntAct/BioGRID) [PMID 32296183]; BEND3 (BioGRID) [PMID 33961781]; BEX3 (HPRD) [PMID 10514511]; BMI1 (BioGRID) [PMID 24457600]; BYSL (IntAct/BioGRID) [PMID 21516116, 25416956, 32296183]; CALCOCO2 (BioGRID) [PMID 16969126]; CARF (IntAct) [PMID 32814053]; CATSPER4 (IntAct/BioGRID) [PMID 26186194, 28514442, 33961781]; CAV1 (BioGRID) [PMID 35895752].
TRAF4 interacts with CBL (IntAct/BioGRID) [PMID 22493164]; CBLC (IntAct/BioGRID) [PMID 22493164]; CCHCR1 (BIND/HPRD) [PMID 12023963]; CD40 (BioGRID) [PMID 11562359]; CENPE (BioGRID) [PMID 19779646]; CEP85 (IntAct/BioGRID) [PMID 32296183]; CHEK1 (BioGRID) [PMID 32357935]; CHUK (BioGRID) [PMID 22547678]; CLUAP1 (BioGRID) [PMID 29615496]; CTNNB1 (BioGRID) [PMID 24990246]; CUL3 (BioGRID) [PMID 35563538]; DCAF15 (BioGRID) [PMID 31452512]; DHRS2 (HPRD) [PMID 12801526]; DISC1 (IntAct/BioGRID) [PMID 32296183]; DNM2 (IntAct/BioGRID) [PMID 32296183, 32814053]; DOCK3 (IntAct/BioGRID) [PMID 32203420]; DPEP2NB (IntAct/BioGRID) [PMID 32296183]; DTX3 (IntAct/BioGRID) [PMID 22493164, 32296183]; EGFR (BioGRID) [PMID 30352854]; ERBB2 (BioGRID) [PMID 35864174]; ESR2 (BioGRID) [PMID 29509190]; EXOC7 (BioGRID) [PMID 25416956]; EYA2 (IntAct/BioGRID) [PMID 32296183]; EZHIP (IntAct/BioGRID) [PMID 32296183]; FAM90A1 (IntAct/BioGRID) [PMID 21516116].
TRAF4 interacts with FAT1 (BioGRID) [PMID 28129444]; FBXL18 (IntAct/BioGRID) [PMID 25416956]; FRS3 (IntAct/BioGRID) [PMID 32296183]; FTH1 (BioGRID) [PMID 16969126]; GOLGA2 (IntAct/BioGRID) [PMID 27107012, 32296183]; GOLGA6A (IntAct/BioGRID) [PMID 32296183]; GOLGA6L9 (IntAct/BioGRID) [PMID 32296183]; GORASP1 (IntAct/BioGRID) [PMID 32296183]; GORASP2 (IntAct/BioGRID) [PMID 25416956, 29892012]; GP1BB (BioGRID) [PMID 20946164]; GP6 (BioGRID) [PMID 20946164]; GPRASP1 (BioGRID) [PMID 16969126]; H1-4 (BioGRID) [PMID 35895752]; H3C1 (BioGRID) [PMID 35895752]; H3C10 (BioGRID) [PMID 35895752]; H3C11 (BioGRID) [PMID 35895752]; H3C12 (BioGRID) [PMID 35895752]; H3C2 (BioGRID) [PMID 35895752]; H3C3 (BioGRID) [PMID 35895752]; H3C4 (BioGRID) [PMID 35895752]; H3C6 (BioGRID) [PMID 35895752]; H3C7 (BioGRID) [PMID 35895752]; H3C8 (BioGRID) [PMID 35895752]; HEY2 (IntAct/BioGRID) [PMID 32296183]; HGS (IntAct/BioGRID) [PMID 26871637, 32296183].
TRAF4 interacts with HIP1R (BioGRID) [PMID 26344197]; HMG20A (IntAct/BioGRID) [PMID 32296183]; HOMEZ (IntAct/BioGRID) [PMID 25416956, 32296183]; HOXA1 (IntAct/BioGRID) [PMID 32296183]; HOXB5 (IntAct/BioGRID) [PMID 32296183]; ING5 (BioGRID) [PMID 33961781]; IRAK1 (BioGRID/HPRD) [PMID 16052631]; IRS1 (BioGRID) [PMID 33991522]; ISYNA1 (IntAct/BioGRID) [PMID 25416956, 25910212]; KANK2 (IntAct/BioGRID) [PMID 32296183]; KANSL1 (IntAct/BioGRID) [PMID 25416956]; KDM1A (IntAct/BioGRID) [PMID 23455924, 32296183]; KIF11 (BioGRID) [PMID 16969126, 35692762]; KRT31 (IntAct/BioGRID) [PMID 25416956, 32296183]; KRT36 (IntAct/BioGRID) [PMID 32296183]; KRT37 (BioGRID) [PMID 33961781]; KRT40 (IntAct/BioGRID) [PMID 25416956, 32296183, 33961781]; LENG8 (IntAct/BioGRID) [PMID 32296183]; LNX1 (IntAct/BioGRID) [PMID 29121065, 32296183]; LTBR (BioGRID/HPRD) [PMID 9626059]; MAGEC2 (BioGRID) [PMID 25590999]; MAGED1 (BIND/HPRD) [PMID 12023963]; MAP3K4 (BioGRID/HPRD) [PMID 16157600, 21097508]; MAP3K5 (BioGRID) [PMID 32445435]; MAP3K7 (BioGRID) [PMID 23973329].
TRAF4 interacts with ME3 (BIND) [PMID 12023963]; MIA2 (IntAct/BioGRID) [PMID 28514442, 33961781]; MRPL28 (IntAct/BioGRID) [PMID 25416956, 31515488]; MYH9 (BioGRID) [PMID 16969126]; NCF1 (BIND/IntAct/BioGRID/HPRD) [PMID 12023963, 16052631, 16330715, 32296183]; NCF2 (BioGRID) [PMID 16052631]; NGFR (BioGRID/HPRD) [PMID 9626059, 10514511]; NHERF2 (IntAct/BioGRID) [PMID 32296183]; NOD1 (BioGRID) [PMID 21097508]; NOD2 (BioGRID) [PMID 21097508]; NOS1AP (IntAct/BioGRID) [PMID 25416956]; NPAS2 (BioGRID) [PMID 16969126]; NPIPA7 (IntAct) [PMID 25416956]; NTRK1 (BioGRID) [PMID 29715200]; NUDT16L1 (IntAct/BioGRID) [PMID 32296183]; OGT (BioGRID) [PMID 32994395]; PCSK5 (IntAct/BioGRID) [PMID 32296183]; PDE4DIP (BioGRID) [PMID 16969126]; PFDN2 (BioGRID) [PMID 33961781]; PHLDA1 (BioGRID) [PMID 32296183]; PICK1 (IntAct/BioGRID) [PMID 32296183]; PKD1P1 (BioGRID) [PMID 25416956]; PKM (BioGRID) [PMID 32268273]; PLAGL2 (IntAct/BioGRID) [PMID 32296183]; PLEKHA7 (IntAct/BioGRID) [PMID 32296183].
TRAF4 interacts with PLSCR1 (BIND/HPRD) [PMID 12023963]; POLR2J (IntAct/BioGRID) [PMID 32296183]; POLR2J2 (BioGRID) [PMID 32296183]; POLR2J3 (IntAct/BioGRID) [PMID 32296183]; PRMT5 (BioGRID) [PMID 16969126, 25704480]; PSMC3 (IntAct/BioGRID) [PMID 16969126, 26186194, 28514442, 32296183, 33961781]; PTK2B (IntAct/BioGRID) [PMID 16330715, 20946164]; QARS1 (IntAct/BioGRID) [PMID 25416956, 32296183]; RAD54L2 (IntAct/BioGRID) [PMID 32296183]; RBPMS (IntAct/BioGRID) [PMID 27107012]; REXO1L1P (IntAct) [PMID 25416956]; REXO1L6P (BioGRID) [PMID 25416956]; RIPK2 (BioGRID) [PMID 21097508]; RNF114 (IntAct/BioGRID) [PMID 22493164]; RNF144B (BioGRID) [PMID 32296183]; RNF4 (IntAct/BioGRID) [PMID 32296183]; RPL10A (BioGRID) [PMID 35895752]; RPL13 (BioGRID) [PMID 35895752]; RPL14 (IntAct/BioGRID) [PMID 26186194, 28514442, 33961781]; RPL17 (BioGRID) [PMID 35895752]; RPL18A (BioGRID) [PMID 35895752]; RPL23A (BioGRID) [PMID 35895752]; RPL27A (BioGRID) [PMID 35895752]; RPS6KB1 (BioGRID) [PMID 12801526, 25738361]; RPS7 (BioGRID) [PMID 35895752].
TRAF4 interacts with SALL1 (BioGRID) [PMID 33961781]; SETDB1 (BioGRID) [PMID 36077559]; SF3B4 (IntAct/BioGRID) [PMID 32296183]; SIAH1 (BioGRID) [PMID 32671611]; SIGLEC7 (HPRD) [PMID 10514511]; SMURF1 (IntAct/BioGRID) [PMID 19937093, 23973329]; SMURF2 (BIND/IntAct/BioGRID/HPRD) [PMID 15231748, 23973329, 35692762, 35864174]; SNRPB (IntAct/BioGRID) [PMID 32296183]; SORBS2 (BIND/HPRD) [PMID 12023963]; SPDL1 (IntAct/BioGRID) [PMID 25416956]; SUMO1 (IntAct/BioGRID) [PMID 25416956]; SUZ12 (BioGRID) [PMID 24457600]; TANK (IntAct/BioGRID) [PMID 30561431]; TARBP2 (BIND/HPRD) [PMID 12023963]; TAX1BP1 (IntAct/BioGRID) [PMID 32296183]; TBC1D7 (IntAct/BioGRID) [PMID 25416956, 27107012, 31515488, 32296183]; TBC1D8 (BIND/HPRD) [PMID 12023963]; TFAP4 (IntAct/BioGRID) [PMID 32296183]; TGFB1I1 (BIND/IntAct/BioGRID/HPRD) [PMID 12023963, 16330715, 20946164]; TGFBR1 (BioGRID) [PMID 23973329]; TGFBR2 (BioGRID) [PMID 23973329]; TICAM1 (BioGRID/HPRD) [PMID 16052631]; TNFRSF4 (BioGRID/HPRD) [PMID 15941918]; TNFRSF9 (BioGRID) [PMID 15941918]; TOP3B (BioGRID) [PMID 35748872].
TRAF4 interacts with TOR1A (IntAct) [PMID 32814053]; TP53BP2 (IntAct/BioGRID) [PMID 25416956]; TPP1 (IntAct) [PMID 32814053]; TRAF2 (BioGRID) [PMID 23743189, 25738361]; TRAF6 (IntAct/BioGRID/HPRD) [PMID 16052631, 25241761]; TRIM27 (IntAct/BioGRID) [PMID 32296183]; TRIM37 (BioGRID/HPRD) [PMID 11279055]; TSGA10IP (IntAct/BioGRID) [PMID 32296183]; TYK2 (IntAct/BioGRID) [PMID 25416956]; UBA1 (IntAct) [PMID 32814053]; UBE2D1 (BioGRID) [PMID 29715200, 33991522]; UBE2I (BIND/BioGRID/HPRD) [PMID 12023963, 32296183]; UBE2O (BioGRID) [PMID 23381138]; UBL4A (IntAct/BioGRID) [PMID 21516116, 25416956, 32296183]; UBL4B (IntAct/BioGRID) [PMID 25416956, 31515488, 32296183]; UBQLN2 (IntAct/BioGRID) [PMID 32296183, 33277362]; UCHL1 (BioGRID) [PMID 32120844]; USP10 (BioGRID) [PMID 30940456]; USP15 (BioGRID) [PMID 23973329]; USP7 (BioGRID/HPRD) [PMID 11279055, 23388826, 31666375, 35895752]; VPS52 (IntAct/BioGRID) [PMID 32296183]; WBP11 (IntAct/BioGRID) [PMID 25416956]; WWP1 (IntAct/BioGRID) [PMID 25416956]; WWP2 (IntAct/BioGRID) [PMID 21516116, 25416956, 32296183]; ZBTB16 (IntAct/BioGRID) [PMID 32296183].
TRAF4 interacts with ZBTB26 (IntAct/BioGRID) [PMID 32296183]; ZC3H12C (IntAct/BioGRID) [PMID 32296183]; ZMYM5 (IntAct/BioGRID) [PMID 32296183]; ZNF177 (IntAct/BioGRID) [PMID 32296183]; ZNF275 (IntAct/BioGRID) [PMID 32296183]; ZNF3 (IntAct/BioGRID) [PMID 25416956, 32296183]; ZNF512B (BIND/IntAct/BioGRID) [PMID 15231748]; ZNF581 (IntAct/BioGRID) [PMID 25416956, 32296183]; ZNF620 (IntAct/BioGRID) [PMID 32296183]; ZNF688 (BioGRID) [PMID 26871637]; ZNF784 (IntAct/BioGRID) [PMID 32296183]; ZNF785 (BioGRID) [PMID 26871637]; ZNF835 (IntAct/BioGRID) [PMID 32296183]; ZRANB1 (IntAct/BioGRID) [PMID 32296183].